Organism: Homo sapiens
Source: Harmonizome dataset DGIdb Drug Targets 2026
Set type: drug
Association: protein-drug associations by data aggregation and curation
Measurement: association by data aggregation

Genes (18):
- MT3 (metallothionein 3)
- KRT18 (keratin 18)
- SOS1 (SOS Ras/Rac guanine nucleotide exchange factor 1)
- MARCKSL1 (MARCKS like 1)
- SLC28A1 (solute carrier family 28 member 1)
- IL17F (interleukin 17F)
- PLA2G2A (phospholipase A2 group IIA)
- ADCYAP1R1 (ADCYAP receptor type I)
- NTF3 (neurotrophin 3)
- TGM2 (transglutaminase 2)
- RARA (retinoic acid receptor alpha)
- OXTR (oxytocin receptor)
- AGTR1 (angiotensin II receptor type 1)
- HRAS (HRas proto-oncogene, GTPase)
- NTRK1 (neurotrophic receptor tyrosine kinase 1)
- CDK2 (cyclin dependent kinase 2)
- ABCB1 (ATP binding cassette subfamily B member 1)
- NFE2L2 (NFE2 like bZIP transcription factor 2)

Gene set: RECOMBINANT INTERLEUKIN-6
Link: https://dgidb.org/results?searchType=drug&searchTerms=RECOMBINANT INTERLEUKIN-6
